Gene set: P9(WBbt:0006778)
Species: Caenorhabditis elegans
Database: WormEnrichr library Anatomic Associations WormBase 2018
Set type: genes associated with an anatomical structure

Genes (33):
- ref-2 (Zinc finger transcription factor ref-2)
- ets-4 (Transcription factor ets-4)
- nhr-25 (Nuclear hormone receptor family member nhr-25)
- dpy-7 (Cuticle collagen dpy-7)
- mab-5 (Homeobox protein mab-5)
- daf-3 (Smad protein daf-3)
- qua-1 (Protein qua-1)
- egl-18 (Putative transcription factor egl-18)
- unc-83 (KASH domain-containing protein;Nuclear migration protein unc-83)
- lin-39 (Homeobox protein lin-39)
- unc-40 (Netrin receptor unc-40)
- hbl-1 (C2H2-type domain-containing protein;Hunchback-like protein)
- let-502 (Rho-associated protein kinase let-502)
- vab-15 (Homeobox protein vab-15)
- unc-6 (Netrin unc-6)
- lpr-1 (Lipocalin domain-containing protein;Lipocln_cytosolic_FA-bd_dom domain-containing protein)
- let-70 (Ubiquitin-conjugating enzyme E2 2)
- unc-73 (CRAL-TRIO domain-containing protein;DH domain-containing protein;Rho guanine nucleotide exchange factor 26;Triple functional domain protein)
- elt-3 (Transcription factor elt-3)
- apr-1 (Adenomatous polyposis coli protein;Adenomatous polyposis coli protein-related protein 1)
- hlh-3 (Helix-loop-helix protein 3)
- cul-2 (Cullin-2)
- daf-12 (Nuclear hormone receptor HR3;Nuclear hormone receptor family member daf-12)
- psa-3 (Transcriptional coregulator psa-3)
- nhr-40 (Nuclear hormone receptor family member nhr-40)
- dpy-19 (C-mannosyltransferase dpy-19)
- plx-1 (Sema domain-containing protein)
- cye-1 (G1/S-specific cyclin-E)
- ceh-20 (Homeobox protein ceh-20)
- pry-1 (Axin-like protein pry-1)
- plx-2 (Plexin-2)
- pax-3 (Paired box protein 3 homolog)
- flp-21 (GLGPRPLRF-amide)
